# RNF17

Organism: Homo sapiens
Source: Harmonizome dataset Pathway Commons Protein-Protein Interactions
Set type: interacting protein
Association: protein-protein associations from low-throughput or high-throughput protein-protein interaction data
Measurement: association by data aggregation

ring finger protein 17. This gene is similar to a mouse gene that encodes a testis-specific protein containing a RING finger domain. Alternatively spliced transcript variants encoding different isoforms have been found. [provided by RefSeq, May 2010] (NCBI Entrez Gene Database, 56163)

Genes (534):
KIF4A TUBA1C SRSF4 RBM17 U2AF2 DDX19B VPS33B BZW1 CARD10 PSMC4 DOCK5 CCT6A EXOSC10 CDC27 CPSF2 SNRPA1 LRRC1 SETX NUF2 EIF4A2 EIF4A3 PPP2R1A EPS8L2 HSPA6 TUBGCP2
ACTR2 RNF32-DT RING1 INTS3 ZNF546 EIF2S3 CNOT1 TCP1 KNL1 TMOD3 EPPK1 USP10 SNAPC4 TUBA4A TRRAP MAGEE2 GSDME EIF3I NIPBL POLR1C PTBP3 CCNB1 ILF2 COPG1 POLD1
PLK1 EHMT1 BTAF1 TLN2 KIF2C RACGAP1 RFX1 HSPB1 ROCK2 PTBP2 PCNT SHROOM3 PPP1CA UBE2U ANAPC1 SNRPD1 DRG1 KIF11 MDN1 PSMD11 DEPDC7 CCT5 RPL24 KHDRBS2 HLTF
THRAP3 WDR18 CSNK2A2 RPLP0 NAT10 SNRNP200 CCDC158 UBE2M USO1 PSMC1 HNRNPU EDC4 PCGF6 NUDT21 PSMC3 SMARCB1 SFI1 RUVBL2 XRN2 PKN2 OXSR1 CDC20 PSMC6 USP39 RALY
GTPBP1 HSPD1 SENP3 GPS2 SMARCE1 ANAPC2 POLR3E IPO5 TSG101 RBBP5 MOV10 SF3A3 KIF21A FEN1 VPS33A HBS1L PSMD3 PPM1D NELFB PSMD13 RCOR1 SRRM1 PCBP2 PRPF19 EIF5B
CSNK2A1 DNM2 SEC24C SMARCC2 TUBGCP4 DDX42 ECT2 TUBB4B YWHAZ MSH2 RPL22 HNRNPH1 STK24 MATR3 BCLAF1 ENAH PFKM FERMT1 EIF2B4 KDM1A RANGAP1 ELAVL1 CHERP EXOC2 HNRNPK
DDX5 DDX17 GTF2I SNRNP40 EHD4 FHOD1 ZNF638 RPL13 YWHAQ TRIP13 MED12L SMARCC1 ERCC6 SART1 GTF3C2 HIC2 UBL4A U2AF1 MYO15B HSPA8 SCYL2 HSP90B1 EIF4G2 USP24 ORC2
MYH9 CCT7 CCT3 SNW1 ARHGEF2 DDX47 ZC3HC1 HNRNPM DDX3X NSUN5 RXRB SEH1L MPP2 SUMO1 FAF1 DYNC1H1 CSTF3 BCAS2 XPO5 MELK RFX5 RBMX SF3A1 MAP2K7 DDX41
CPSF7 COPB2 EXOC5 HUWE1 TRUB1 HIRA UPF1 CDKN2AIP TPX2 MED12 HSPA12A BUB3 IQGAP1 RFC4 HSP90AA1 CBX4 IPO7 AURKB BUB1B CHD1L CUL1 GEMIN6 HDAC1 AP1B1 RPS13
CTNNA1 WRNIP1 YWHAB LMO7 TANC2 SUGT1 CDC16 SLC25A5 UBN1 CDC5L GAPDH CAPG TLN1 SFPQ YWHAG SEC23A SMN2 GMPS TRIM28 TPR PUM1 MARK2 MAD1L1 HAUS7 LMNA
PRKDC UBA5 NF1 MYBBP1A ERCC1 NUP155 PAK4 ASAP1 ACTB ETV6 RAD50 SYMPK SRP72 CSNK2B DDB1 MSH6 INTS6 STAT3 UMPS ARFIP1 ITPK1 U2SURP SMC2 GCN1 THAP1
CAPZA1 TRAP1 NFKB2 SRSF7 RBM45 PARP1 ETF1 ERAL1 VIM PPFIA1 PHC1 RBM4 SIN3A ANAPC7 HDAC2 CHD7 PRPF3 CSE1L PRPF6 SPTBN1 SMG1 CCT8 CPSF3 CLASP1 SREK1
HNRNPF FANCI RTCB TARDBP MED16 SMARCA5 ACTR1A NUP107 YWHAH RNF2 RPL31 DYNC1LI2 HNRNPA2B1 NUP93 SPTAN1 MAP7 SEPTIN9 PRCC RAD18 PFKP SNRPA LENG9 RAVER1 TRIM21 MACF1
CDC73 EIF3G SMCHD1 PSMC5 MRE11 TNPO1 FASN SSUH2 PNN ZBTB7C ADNP BRD7 NONO TBL1XR1 UBE2S TMPO RFC2 HSP90AB1 EPB41L3 H1-1 PSMC2 FUS ARCN1 SMC1A EFTUD2
BMI1 NCAPH INTS8 TAF15 RBBP7 MTA3 DMAP1 SCAF8 GNAS COPG2 EEF1A1 PSTPIP2 HNRNPC YLPM1 ARHGEF1 PARVA POLR3D GNB3 CHEK1 MKI67 SHC1 DTYMK LRWD1 DOCK8 STAG2
PHC3 HSPA5 CKAP5 DDX6 DDX19A NPM1 COPS5 FANCD2 RUVBL1 ACTL6A PRPF8 UNC45A UPF2 WDR33 BRD2 CTNND1 CWC15 VPS51 DNM1L DSP YWHAE IPO9 NBN TWF1 BRD4
ARGLU1 EXOC4 CHD8 YEATS4 PCGF2 RBBP4 SMARCD1 ERCC6L CCT4 GEMIN4 SF3B1 CCT2 SRP54 NACC1 MAP2K4 DDX39A EIF2D ARID1A CNOT3 KPNB1 ELF2 TIAL1 AKAP8 MTREX RIF1
MTA2 PLEC ORC3 EIF4A1 NRG1 UCHL5 AFG2A UBE2N VPS36 HELLS SNRNP70 SFN PCBP1 SCRIB NUDC DNAJA1 SPEN BUB1 BID RPS6KB2 SRP68 CDC23 TAF5L PDLIM7 SAXO6
EXOC7 PSMD2 EIF3B AHNAK DCTN2 RBM7 KHDRBS1 RBM39 TUBGCP3 RNF130 GTF3C5 RFC3 KANSL1 MED4 ANXA11 EHD1 MVP EWSR1 NDC80 SF3B2 SMC3 NSF INTS1 PARVB PELO
SRSF1 CNOT10 WDHD1 CNOT12 PSMD1 CLINT1 SUPT16H PTBP1 LRRC40 GULP1 SMARCAD1 SNRPD3 DIAPH1 ABCF3 NCOR1 DDX39B SNX12 SNX2 STAMBPL1 FER HDLBP NCAPD2 TNFAIP2 TUBG1 RFC5
STAB1 NIBAN2 SNRPE PRP4K KPNA2 ANXA7 TRMT1L RANBP2 HIP1R DIDO1 ANLN LIMS1 TUBB BRD8 SMC4 ABCF1 PHC2 DYNC1LI1 PLRG1 RPS6KA4 SF3B3 CDK9 COPA PICALM GATAD2A
PSMD12 SF3A2 COPB1 PHGDH BAZ1A ELP1 CENPF GOLGB1 LAS1L

Link: http://www.ncbi.nlm.nih.gov/gene/56163
